# SUPT1

Organism: Homo sapiens
Source: Enrichr library ARCHS4 Cell-lines
Set type: genes most highly and specifically expressed in a cell line or tissue across uniformly processed public RNA-seq samples
Resource: http://amp.pharm.mssm.edu/archs4

Genes (2395):
SEPTIN3, SHC4, PCDHA4, OBI1, KANSL1L, ZNF713, TRBJ2-2P, RBBP4, CHP2, SNX29P2, DGKA, DBIL5P2, MTCYBP18, TRBV5-8, GUSBP3, USP17L20, SRP9P1, AEBP1, LETM2, SETP10, KY, H2AC21, LY9, ZNF177, TMEM31,
MROH7, PSTPIP1, SPDYE20P, FAM76A, CFL1P1, TESPA1, CEACAM21, TMSB15A, CRACR2A, WDR87, ROPN1B, ZNF136, ZNF644, TAF9B, SLC29A1, TPST2P1, TAS2R13, SGO2, FGF6, ARHGAP30, PROX2, ZAP70, RNASE6, STXBP5L, HEATR4,
ZNF683, KCNB1, DRC12, ARL17B, PPP1R1C, MTND4P34, ZNF157, GVQW1, PHB1P13, RHOH, KLKP1, NXF5, SLC35A5, SACM1L, C3P1, EXOC5, DUX4L17, CSNK1A1P3, IKZF2, BTF3L4P4, CELF5, IGHV4-34, ZNF429, ZNF22, ISM1,
CDK4P1, HMGB1P4, LTB, GID4, ZNF788P, CRYGS, WEE1, H2BC18, SUMO2P14, CCR4, HNRNPA1P62, RFTN2, CHRNA6, ARHGDIB, CA8, TRBV27, AKR1B15, TMEM14EP, EPS15, ESCO2, GPR19, PDE6A, CD1B, OLA1P3, ZNF493,
GAPDHP37, POM121L7P, SMIM43, SASH3, ZSCAN30, EPC1, RAP1GDS1, IFNW1, SCGB2B2, SLC5A10, ZNF572, ADD3, MUC17, UGT1A1, CLUHP10, FAM27B, MPHOSPH9, HPS4, FAM171B, CELP, DPRXP3, NODAL, SPINK9, ZZEF1, ERP27,
COL6A6, QRSL1P3, PRDM7, CFHR1, RBM3, ZFP36L2, VPS13C, CREB3L3, ZNF280C, PCDHGA1, MOB3A, ZNF480, TARM1, ALG10, ST8SIA4, ANXA2R, EXOG, SYNRG, TBC1D26, TPTE2P5, H4C14, SPDYE1, ZNF765, NLRC5, GAPDHP47,
PTPN7, SH2D7, SCLT1, SV2A, H3C2, SLFN11, ATXN7, SCRG1, DNA2, RAB8B, RMND5A, ADGRG4, TEX19, VIPR2, LAMB4, KCNJ1, KLK15, IRAG2, H2AC8, KLK1, TSGA10, MTRNR2L13, CCT8L1P, DUX4L26, CBX3P3,
SUCLG2P4, KCNA3, LCK, VN1R83P, THAP5, SSBP2, PRR13P1, MYCBPAP, KNOP1P2, CPSF6, DYNLT5, MED20, ADIPOQ, NDUFA8P1, BTF3, TTC16, TCF21, VWC2, MAP1A, TMEM212, BEND6, RGPD2, IGFL2, SMTNL1, HAUS5,
MRPS17P1, LYST, CELF6, CD79B, IPO5P1, FAM153CP, ATP8A2P2, SHISAL2A, ANKAR, ZNF138, CD79A, IRAK1BP1, SZT2, ZNF738, ATP5MFP1, NKD2, RESF1, ACRBP, ZNF98, CCDC158, OTUD4P1, PCDHB14, ZNF438, CCND3, BORA,
PTTG1P1, GIMAP2, ANXA13, OR2H1, OFD1P17, QRICH1, GOLGA5P1, BNIP3P26, U2SURP, NUP54, GTF2IP9, RASAL1, MFSD2A, MRPS6P2, KCNQ2, CCNI2, AKR1D1P1, ZNF813, LZTFL1, NINJ2, PCNPP4, FBXO16, NDUFAF5, PTCHD3P2, IQCF3,
HLA-DOA, ZNF603P, FCAMR, ADA, EPHB6, KLHL11, VN1R2, CKS1BP3, MYO1G, DR1, FGD5P1, FPR2, GRK6P1, SULT1C5P, TMEM107, CNOT9, ANAPC1, SLC4A4, DNM1P51, NEUROG2, AFF2, PTPRE, IL31, INHCAP, ZFP82,
KLF3P1, MAGOH, KIF6, LCN15, CCDC91, ADORA2A, ICOS, TMEM132C, MX2, TAS2R19, MKRN5P, HNRNPA3P15, COX6CP12, GPX7, MCHR1, SPIB, RPL23AP23, YRDCP2, TREML2, EFCAB6, BLOC1S6, PRKY, KCTD19, LCT, MLLT11,
ZNF354B, DTX1, GGNBP1, SLX4IP, CBX3P5, SCD5, ABI1, ATF5, CSTPP1, RSL24D1P3, IZUMO1, BEND4, OR7E117P, TRBV12-3, GEN1, KCNQ5, OR5B21, GSX1, LRRC37A2, SATB1, MND1, SMIM24, CD300LD, FAM228B, IL10,
FCF1P5, CUL5, TUBG1P, TRAIP, CNOT2, OR7E7P, KCNA4, CORO1A, RPL7P49, DSCAML1, SNRPGP4, DYNC1I1, CKAP2L, FAR2, IGHV3-43, MTRNR2L1, RNF6P1, MORF4L1P4, EIF4EBP2, SPATA31D1, GCSAML, TMCO5B, SLC6A5, CEPT1, GPR171,
DISP3, RIMBP3, SAPCD1, CELF2, ELOCP33, RAX2, ZNF790, ANKRD20A11P, CDC27, PARP15, ASTN2, MRPL42, PSD4, MYO18B, TOPAZ1, GRK3, TRBV7-3, PHF24, HECA, LTA, TRIM9, LRRD1, SMPD3, CD3D, FYB1,
USP17L18, TUT4, PKP1, TERB2, TAGAP, H4C1, MATN4, PHF11, H3C14, ZDHHC20, PRLHR, GATAD2B, IGHV3-42, ANKRD20A10P, DRP2, PDP2, H4C4, ZNF431, CEP295, IGBP1P4, CD69, GALNT8, LSAMP, ZNF570, ZNF423,
MROH8, SLC16A7, PDHA1P1, TAS2R31, TSPYL3, ZNF660, CCR5, PDSS1, ATCAY, SEPHS1P1, KRT26, PDCL3P5, ICAM2, TBCAP3, IPCEF1, ARHGAP23, CRABP1, RASAL3, SIMC1, RINL, GINS1, TTK, CLK1, BEX1, OVCH2,
CYSLTR2, FAM204CP, PRDX3P1, XPO4, ITGA4, GRAMD4P3, ACRV1, PLEKHA2, NSMCE1, CCR1, ABLIM2, REC114, B4GALNT2, TEX14, LILRB4, SETD2, HTR2A, HMGB1P17, CRTAM, MED13, ANAPC1P1, MYSM1, NUP58, SRPK1, CYMP,
IL2RB, TTC34, FBXO47, ZNF562, RMI1, DNM1P46, TNPO1P1, PLG, RFX7, MAS1, SLC22A2, SNRNP48, H1-12P, SLC35F4, HNRNPRP1, AKR1C4, SDHCP1, ANKRD36BP2, IL4, RAG1, SIT1, ZFP1, SIGLEC8, CRIPTOP5, ZNF33BP1,
ZNF808, TAF9BP1, TMEM232, HTR3B, RAD9B, LPXN, RPH3A, HTN1, RGS17P1, ARHGAP42P4, MRPS10P2, DDX18P1, FCRL5, CARD11, CD1D, OR7E100P, FRRS1L, XAF1, LRRC58, CDH12P2, HRH4, NLRC3, N4BP2L1, YTHDC2, ZNF587,
PPM1L, DDX60L, DDTP1, SETMAR, CD300A, CUL1P1, RBM26, ZNF680, ZC3HAV1L, OMG, GINS3, GLB1L3, PTAR1, MRPL53P1, GARS1, RPS23P5, GNG13, GNG2, KLF12, TRPV5, LRP8, ZNF675, RICTOR, EOMES, RANP8,
MYL6BP1, PDE12, MED12L, SENP8, CREB1, ZNF845, HERC2P10, SMAD2, FOXI2, MR1, GNGT2, JAKMIP2, ZNF93, DLGAP3, CSTL1, ETF1P2, GPC2, DYNAP, SLC16A6, CACNA1C, CACYBPP1, NOTCH3, PNLIPRP1, PARVG, ANGPT2,
SH2D1A, CR2, ATXN10, C8orf34, PIAS2, HMGN2P38, COX6B1P5, SALL3, ZNF287, PIAS1, NXNL2, MTND2P2, CAMK4, ABITRAMP1, LRRC39, MTRNR2L11, DDX50P1, CYB5R4, ARL4C, MPRIPP1, GLRA1, PIANP, NDUFB9P1, KLF13, CHI3L2,
MTMR8, H2BC13, RCSD1, RASA4B, SAMM50P1, OGN, ZNF10, H3C15, ANOS2P, TRBV20-1, MS4A18, HMGB1P23, ANKDD1B, SPATA6L, UBE3A, SBK1, FTLP8, DUSP19, B3GALT2, PLGLB1, RGS6, TREML1, PLA2G2C, ALOX5AP, SLC1A6,
CD247, ENOX1, SMG1P3, NDUFB1P1, LST1, WDPCP, CST5, APLF, HCLS1, RGPD1, OR7E115P, PTEN, APCDD1, ZNF430, HLA-DQA1, H2BC12L, GAPT, ZNF70P1, PTPRD, TMPRSS11B, IGSF6, SUGT1P3, ADRB3, CFAP221, MDM4,
RRN3P1, VN1R80P, HMGB3P10, CENPM, NIFKP6, KLRC1, ACSM2A, KCNMB1, PSAP, CYP3A51P, OR10AE1P, RPEP4, ZNF776, RAD51AP1P1, RP1L1, BTF3P6, TEX14BP, ZNF714, MRPL57P8, CLRN1, GRAPL, KLRB1, HNRNPCP7, COX17, ATP8A2,
SLC35G5, TACR2, ASB18, CENPVL1, TMEM198B, FOXJ3, VAMP1, XPOT, ZNF268, LRRC7, CYCSP11, RDH8, KIRREL1, NDUFA3P1, DUX4L16, RASGRP2, ZNF736P9Y, PPP1R10, SLC2A5, RPL18P10, SLC14A2, ZNF260, PRDM14, HIVEP3, FHIP2A,
MEIG1, NUSAP1, CEP164P1, FAM111A, RASSF5, GJD4, COQ10BP2, FEM1B, ESR2, JAML, RGPD3, HSF2BP, MAP4K1, NRN1, B3GAT1, NOTCH1, CCDC13, TEX35, LY96, ZNF724, TSLP, KIF28P, ANKRD49, MTCO1P8, INPP5K,
CENPU, TRGC2, SLC39A9, ODCP, PRAMEF25, SP9, OLAH, OPRM1, PPEF1, TRIM64B, EPHX4, TOGARAM2, FMO4, MTRNR2L10, RPS16P5, ZNF195, GNLY, FNDC9, KCNA6, ATP5PDP4, CLDN20, GDAP1L1, H4C11, PTBP2, SSPOP,
ZFP2, KRT18P7, RNF152P1, CHEK1, HSPBAP1, PRF1, P2RY14, SLC9A4, HTR2B, ASZ1, CDH23, ZNRF1, FGD3, RAET1K, ERVW-1, CKM, GOLGA6L6, PLAG1, AP3B2, ZC3H11D, NTNG2, SLCO1B1, MTRNR2L4, NLRP8, MAP10,
FAM169BP, CTBP2P4, H3C7, DTX3, ZNF814, CA6, CD200R1L, NDUFA5P2, KLRD1, ZNF708, CKAP2, ANKRD20A18P, RASA4, TNFRSF13B, PRR4, WFDC11, TRBV12-4, AGRP, H2AC6, HMGB1P14, NCR3, PRELP, SLC6A20, ATAD2B, LDC1P,
THUMPD2, PHF12, ZKSCAN7, RORC, DDX3Y, CBY2, LPAL2, GLYAT, MYH15, ZNF965P, ZCCHC10, PCNA, DEFB122, PSMA2P1, UBXN10, ZNF747, SEL1L2, MTND2P40, TAS2R43, HMGN1P12, TRBV14, ADGB, FSBP, MSS51, DPF2,
RSL24D1P8, RPL23AP90, ADAM32, TRBV12-5, HMGN2P16, RPS4XP5, GIMAP6, PGAM1P6, TAS2R40, AFF1, C10orf143, RNF32, PDE7A, FAM216A, SCAI, IL12RB1, COX7CP1, FAM180B, IRF1, ITGB2, GNA15, RPL37, SLC68A2P, PAPOLG, ZNF91,
OR7E128P, BEST3, ATAD5, BIRC6, RPEP3, MSL2, OR5BH1P, MTND1P9, ZNF124, PATE4, SPATA31E3P, SLC9B1, PLCL1, MEI1, PYHIN1, IGHV3-35, TRAPPC3L, HSPA8P3, UMODL1, SEPTIN1, SH3TC1, GSPT2, LIMS2, GATA3, OR7D2,
SHLD2P2, DUSP2, PPM1A, LTV1P1, DEPDC5, SUB1P4, DOCK2, PAX8, OTOF, SUPT4H1P1, ELOCP19, CCR12P, ATP6V0E1P1, CLEC12A, ZNF347, SCN10A, PCNPP5, PCBP3, DNAH12, ZNF569, NEIL3, GNRHR2, OR11A1, ILDR2, PELI2,
RAB37, SMIM18, HAUS6, VSTM1, TUBB4BP2, GAD2, ZNF284, CNOT1, ZNF527, IFIT1P1, ZNF681, ZNF345, TBC1D29P, KIAA1143, CACNA2D4, RPS15A, PACSIN1, NXF3, APBA1, BEST1, ZNHIT3, STPG2, IGHVIII-44, OR2K2, CD200R1,
DBP, TMEM156, RIMBP3B, PAN3, CHRNB4, SPN, PPIL3, RPL13AP5, RPL9P30, ADAM20, IGHVII-40-1, TXLNGY, IAPP, BLACE, BRI3BP, RFX4, ACBD7, TRBV7-9, IGHV3-36, KIRREL2, CLUHP4, PTPRT, CHCHD4P5, LAT, ZNF800,
ZNF273, ZNF101, DNAH2, PPP1R16B, CHRNA3, ZBTB44, PLCH2, RPL7AP65, SHQ1, ICE2, E2F2, ANGPTL7, SLIT1, GFOD1, SLC25A3P2, ITPRIPL1, SRRM4, ACAP1, RRH, MRLN, KRR1P1, ZNF235, DMRTC1, RSL24D1, SUSD4,
NUDT6, SIKE1, HIPK1, HSD17B14, PATL2, TMEM260, RTP5, CCDC167, TRBV6-5, ARPP21, AKR1C3, ARHGAP4, TM4SF20, ELOA2, ANKUB1, HMGB3P9, HTN3, GPR137C, RYKP1, CYP1A2, MRPS33P2, VNN3P, FAM13B, UHRF2P1, BNIP3P10,
ZNF286B, SSH2, FCHO1, APOBEC3D, LINS1, MS4A6A, EVI2B, ERH, CATSPERD, LDHC, PLLP, NIPBL, UQCRBP1, PPP2R5C, KCNJ9, REXO1L1P, HMGB2, GPX6, LHFPL5, PVRIG, OR7E47P, TRGV3, FADS6, STMN1, H2AC17,
CD4, CLEC4E, KIR3DX1, SDS, ELMO1, FAM32BP, LRRC37A9P, RAB3IP, YWHAQP5, CCDC81, ZNF20, GPATCH2L, CIB2, INTU, TSHR, ICA1L, GTF2H2C, SHISA9, ERICH3, CACNA1A, YY1P1, RASSF2, KCNK4, FMO6P, HNRNPA1P54,
H2BC21, ZNF121, PKNOX1, FCF1, ZNF763, NPIPB6, NUCB2, RIMS3, VDAC1P12, APH1B, TRAC, PHB2, CD1C, ZNF540, GYG2P1, CCDC171, HRG, KATNBL1, COX6CP10, RC3H1, PRRT4, KIF11, BNIP3P16, ADCY10P1, FBXO40,
RGL4, SUZ12, MTND6P32, H3C13, DMTF1, ANKRD36C, OR7M1P, ZNF100, FAM133B, KRAS, AGBL1, GDAP2, ZNF736, MVB12B, ITGAE, HES5, BNIP3P40, NANOGNB, KARS1P1, CNTNAP5, TRIM42, TMCO5A, ADAM3B, SP3, LRRC9,
WFDC1, CDC20B, KCNAB2, ZNF207, ANKRD36, KLRA1P, ITGB1BP2, CCNT2, TAC4, TIPE2, ZNF184, N4BP2, DYRK4, MED17, BCORP1, CD72, OSTCP1, ZFY, SHANK1, SLC22A12, DDX18P5, ARGFXP2, CDKL3, TBC1D3P5, RPS3AP3,
ATP9B, TMSB4X, H3C11, DEFB108B, CGGBP1, CARF, ZNF28, H2AZP6, SLFN12L, CBL, MYO7B, ZNF665, ACTR3BP4, KRTAP10-7, FXYD2, CABP1, PIK3CG, PBRM1, H3C4, GRM6, MAL, STRA6, BRIP1, IKZF1, H2BW2,
NDP, PDE1B, VTI1A, CD84, RPS29P22, L1TD1, MAP3K19, SLAMF6, ZGRF1, AKAP5, TATDN1P1, SEC13P1, YES1P1, H4C13, MTF2, EFCAB12, NTRK3, JAKMIP3, CCDC18, CENPUP2, PLXNC1, DCK, OR10T2, FLI1, BCL7A,
TSEN15P2, SLAIN1, PLCB2, SEMA7A, MCPH1, RPL23AP66, POU5F1P5, CXCR4, MAN1A2, FAM204BP, FOXN3, TAS2R30, MTCO1P23, RIMKLBP2, WNK2, RPS2P39, GNG5P3, GPR151, TFDP2, UBAP1L, ABCA9, TMEM236, ZNF426, ZNF670-ZNF695, SRBD1,
MC2R, DENND1B, ATP11B, SKAP1, FABP7P1, PHF7, P2RX1, NPPC, ZNF253, DSPP, PNPLA5, SMIM35, TNKS2, PLEKHS1, ERV3-1, HNRNPA3P11, EIF2S2P5, MFNG, SMARCAD1, AKR1C5P, ZNF415, CRB1, GAL3ST4, FCRL1, MYL10,
SSX7, CTBP2P6, VWA5B1, SIGLEC10, RPS17P13, TMPO, ITGAL, ADH4, TRBV13, AOC3, NOPCHAP1, PTPN5, SYCP1, MAGOHB, ZNF397, PTPRC, CEP19, BNIP3P42, OMD, AQP3, EFL1P1, QSER1, CDC7, SMG1P6, H2AZP4,
ZNF678, KANSL1, NAA16, TRPC5OS, H1-3, GNL3L, GXYLT2, CCL16, F8A3, DENND1C, STK17B, ABI3, PITPNM2, GPALPP1, BHLHE23, SCML4, GFI1, ERAP2, ANKRD44, MICD, H1-4, B4GALT6, ULBP1, TUBB8P2, GDF9,
SULT1B1, TMEM71, PLEKHG1, MTRNR2L8, ZSCAN4, PCNX4, SLX1B, HYDIN2, ZMYM2, TRBV5-4, FAM86MP, HNRNPA1P68, TRBV26, DCLRE1CP1, RS1, COX6B1P3, TAS2R39, FAM135B, RPL23AP72, SLC38A1, TAS2R38, RAPGEF6, ANTXRL, PGPEP1L, SLC10A1,
PSMD10P1, UBE2L6, PTCH2, CHST2, TREX1, ZNF366, ZAR1L, CSMD3, ASIC3, LRRC37A4P, TPT1P10, SIDT1, REL, RPL34P26, MTATP6P24, MLIP, MKRN3, CCDC14, SMG1P1, H2AC16, TOX2, CHRNA2, TRIM69, SKP1, KCNG4,
HCRTR1, SLC7A3, RIBC2, CEP85L, GLRA3, PLN, FAM120C, TSPAN16, RAG2, ZNF81, HAUS1, INPP4A, SMG1P5, RFFL, IFNAR2, KMT2C, CEL, SMG1P4, CD3G, PPIHP1, TLR9, SAMD13, TOX, XPNPEP3, ZNF671,
HCST, LCP2, MUC12, CD5, DUX4L19, ARSG, DTHD1, NF1, PMF1, DLEU7, MTRNR2L7, PCDHGA8, TMEM161B, MAP3K2, CDKN2C, EIF1AY, ZNF602P, IL26, TUBGCP5, CCNI, ZNF880, KBTBD8, STOX1, GTF2IRD2B, PLB1,
DGKE, INSYN2B, PLK4, BMP2KL, SPACA4, LEF1, STK33, BNIP3P22, ART2P, GNPTAB, FNIP1, USP51, CD8B, KLHL10, DUXA, ZNF66, VILL, FRG2C, CTDSPL2, DGKG, TRPC5, OSBPL11, RBM22P4, ZNF264, HRNR,
CRX, LRRC63, TPH2, FLG2, FABP5P7, NICN1, OR1AA1P, ENPP6, NEMP1, MSH5, RTN3, RAC1P2, CNKSR2, TBC1D19, EEF1AKMT1, PLCXD3, RIN3, KIF21B, RSPRY1, RAB8A, CXXC4, BNIP3P11, SEPTIN7P6, BRI3BPP1, NHLRC2,
KIF3A, GNRH1, RPS12P20, CHKB-CPT1B, LRTM3, POGZ, HACD4, ZAN, HMGN1P10, CXCR5, CATSPERB, TRBVB, NUTM2E, HNRNPR, ZNF730, SLAMF1, ZSWIM5P1, NFYC, TPGS2, CCDC122, TNR, BCL11B, LRRN1, SCN11A, TRAT1,
LAX1, PSMB9, ARF1P2, RGS22, TRBV6-9, IL7R, GTF3A, ZNF37BP, ZFP90, NRXN2, THADA, PGLYRP1, TNRC6C, ZNF624, STAU2, RORB, MTRNR2L6, H2AC11, GAS7, ADAM18, TMEM182, MGAT4C, NREP, BTBD8, TMEM78,
BLM, FBXO24, MSH4, MFSD1P1, KIAA0408, GALR1, GPR65, NDUFS5P2, RPS23P6, PRELID3BP11, DNAH11, HNRNPA3P9, ZNF117, RAB9B, PRKACB, EDDM3CP, ATP4B, SH2D2A, SLFNL1, NLRP12, IGFL4, POU2F1, BARD1, INPP5D, ADCY2,
HNRNPMP1, WTAP, ASB14, ANGPTL1, MROH2B, ROR2, TRIM71, DDX6, ZNF148, PROSER3, KCNJ6, BLK, GPSM3, NCAPD2, NLRP13, CASP2, GCSAM, REPS1, EVPLL, TRBC2, KMO, SLC12A1, FCN1, CCDC66, CAP2P1,
CD7, HMGB4, PPIAL4G, POLHP1, ARL11, IL2RG, CD6, TAF7, ASPN, SEBOX, H3C10, BSND, ARID2, ARHGAP19-SLIT1, NUP210L, ZNF519, ODAD2P1, KCNAB1, EXOC7P1, HYCC2, SERTAD4BP, CCDC102B, PCSK5, ATP2B3, HNRNPA3P16,
RAD17P2, USP50, RGSL1, RPL21, NRROS, GRAP, ECM1P2, ATM, AKAP17BP, DHX9, CFAP70, LATS1, CIBAR2, PHC3, H2AC20, H2AC12, CRYZP1, USP9Y, NCR2, ZNF286A, OR7E126P, HLA-U, TMPRSS12, CCNB2, ATRNL1,
ELOVL4, HMGN1P2, BNIP3P20, LRIT3, IGHV3-33, TRBV28, TMEM170A, AGO3, FGR, BSCL2, MTND5P33, FANCD2OS, MCF2L2, ZNF137P, TRBV9, PRH2, CCDC172, PRSS21, ZNF826P, LRRC36, DMRTC1B, RPS4Y1, RPL7P45, STX8P1, CST7,
ST8SIA5, VPS26BP1, GIMAP5, ZPBP, ENDOU, HIF1AP1, TMC2, CD3E, ATP12A, ATXN3, NKG7, GBA1LP, TMED8, SPDYE7P, ALMS1, PRR30, LASP1NB, KBTBD12, ARL5C, LRRC74B, TEX9, BMS1P17, ZMAT1, RSU1P2, ITGAD,
SPACA3, SPATA31A7, HIGD1AP18, CENPH, NT5C1B, KCNJ13, RPSAP52, NANOGP1, CD27, POU5F1P4, UBE2E2, FAM9A, MTND5P2, SRMP2, BEND5, ACAD8, MGAT4A, BNIP3P25, SLC25A46, SASS6, PTER, SLC25A14P1, NR2C1, CFP, LAP3P1,
MTATP6P17, CCDC69, RPL23AP67, TBX21, MTRNR2L12, CAV3, LHFPL1, BNIP3P38, TAS2R64P, YPEL1, CLN5, NRARP, POT1, SNRPGP18, TEX101, UBE4A, ZNF280D, BCL11A, ZNF451, ALPK1, NUP42, TAMM41, RBMS2P1, CYP46A1, ZPBP2,
MTCYBP23, WIPF1, MAGEE2, VAV1, GSG1L, LDHAP2, VN1R84P, CD180, ZNF716, MTND6P18, AADACL3, H2BC9, WDR97, SPECC1L-ADORA2A, MED28, CD53, AGO2, ZNF85, XKR5, CD1A, IDH3A, FBXO15, SLC2A3P4, DDHD1, RPL7P57,
DBF4, NDUFB1, GRIA1, ZNF383, PKD1L2, VANGL1, ATP2A3, IRX1, ZNF346, TMEM213, ZBED3, LCP1, CBFA2T3, CD48, AGER, CD248, FTH1P25, TSPAN19, NDC80, ZNF717, H2AX, LDLRAD4, SHC3, SH2D6, GADL1,
EPPIN, SCN2B, NLGN3, TMC8, H2BC15, CDKN2AIP, JTBP1, GGT3P, ANKRD31, PTH, PPIAP20, CFAP20, ITM2A, LARP1, KIAA1328, DUTP7, CCDC30, FRK, TRPV6, PPM1K, ZNF18, ATP6V0E1P3, GTF3AP2, LINGO4, HMGN1P8,
CDIP1, PGBD4, PRAMEF14, HDAC4, DAZAP2, RBPJL, ZBTB25, ACSBG1, ZNF564, PDS5A, IRAK4, DPY19L2P1, CRHBP, SNRPC, LIPI, ANKRD26P4, OOSP1P2, SPNS3, ZEB1, MTND4P29, SLC12A5, CD96, TSHZ3, ASPA, ECM2,
TMEM209, LGALS9C, IFNL3P1, PDE6D, PXT1, HMGB3P11, H2AC4, ADGRD2, TRBV30, CCNT1, ZBP1, ALKAL2, SLCO1A2, TSPOAP1, ARHGAP15, ZNF610, MBD5, FCF1P7, FAM227A, LMNTD1, HMGN2P35, IGLL1, NSRP1P1, RPS27AP3, HTRA4,
WAS, MZB1, CD8A, SPATA31D5P, SLCO3A1, KBTBD11, ZNF490, BCL2, TCF12, YAF2, VN1R42P, IGHV4-59, ADGRF2P, PIGHP1, MTCYBP3, CRYGN, ZNF491, ZBTB35, HMGB1P35, PHF6, CDKL4, RNF2, HINT3, IGHV7-34-1, PHB1P6,
UNC80, CCR9, PLGLB2, CCDC28B, ENPP4, UBE2T, NPAP1, LY6G5C, PCDHGB3, FRMD7, ZNF233, PRPF39, ZXDA, DMAC2L, ZNF254, C1QTNF9, AGBL2, CD2, ITK, TBC1D10C, STAG3, MTCYBP14, DPY19L2, TAS2R14, ONECUT3,
HABP2, ATP2B2, EVI2A, ERN2, GPR3, CD28, STRC, FAM169A, THSD1, PPP1R26P1, OSTCP6, LAPTM5, MTATP6P27, H4C12, SLC25A45, RSBN1, DUXAP7, BOLL, MCF2, GRAP2, CDH17, WDR82P2, PIK3R6, RPSAP41, ARHGEF9,
CHCHD5, RRM2, ECT2L, UBASH3A, RPAP2, PTPN22, HNRNPA1P40, MYH7B, KHDRBS1, TMIGD2, THEMIS, SNX20, ZFP69, DCAF13P3, CERKL, CCNE2, ZNF90P1, TNRC6B, FKBP5, TMCO1, DDX3P1, DPF1, LRRC37A3, AMER3, IGHV3-29,
RPL26P35, KCTD9P5, PILRA, OR5AW1P, RD3, HENMT1, TPRKBP2, ASPRV1, AFG2A, UBE2V2P2, DEF6, N4BP2L2, CFAP69, NCKAP1L, PTPRCAP, TRIM60P18, NEXMIF, NPAT, SLC10A2, NAPEPLD, DTL, KRTAP21-1, SLC4A8, FXYD6-FXYD2, ROCK1P1,
SHPRH, HP1BP3, BMAL1, SLC7A14, SELPLG, POU5F2, OR6M1, PCGF5, ATP13A4, VRK1, EIF4EBP3, MTND1P2, UTY, ERLEC1P1, PTPRN2, GPR61, RGR, APBB1IP, MMP20, RB1, SCN8A, KLK2, USP37, FCMR, DMC1,
SH2D3C, CEP192, CD1E, PPP1R26P4, LGALS9B, TACR1, CDK6, LRRC37B, SLC22A25, SLC46A3, ETNK1, GMFG, RNY4P13, CYP4A22, KRT77, HSPE1P28, CDKL5, TAS2R12P, IGHV3-37, LRRC37A5P, CPA6, OR7E59P, CYP3A4, H2AC13, ALG6,
TBX20, E2F8, PTGDR2, MYEF2, GPR21, PPP5D1P, TIMM9P2, H2BC7, ATP6V1G1P6, CD38, OR6V1, C1GALT1P1, CAND1, SMC1B, SPG11, ZNF585B, SLA, PLXDC1, PKD2L2, ADAMTS7P1, DUTP2, NEMP2, NANOGP5, SNRPGP12, NEDD4,
MTND5P26, CASQ2, BMP4, TENT5C, NANOG, ZDHHC17, SHF, VSX2, CEP97, ALG10B, IFT25, H2BC8, CCDC7, TASP1, PCDHB13, ANTXRLP1, CCDC144A, TRBV7-2, PEX5L, ZDHHC15, CCDC62, GOLGA6L22, BMP10, CYP4F8, EFCAB5,
MBD4, ZNF382, EYA3, MGAT4EP, TPP2, PRKCQ, HOXD12, OPALIN, RPL36AP15, CDC27P1, ZNF41, CYP11B1, ZNF107, IYD, HLA-V, ZNF705EP, NIM1K, FAM27E3, PPEF2, CENPVL3, COX5BP3, UBE2V2P4, IKZF3, LOXHD1, CUBN,
ARK2C, COX7B, MRTFB, H2BC17, TIMM9P1, ZNF674, KCNV1, HINT1P1, FDX1P2, MZT1P1, EIF3EP1, ACSBG2, SMG1P7, HSPE1P13, KATNBL1P3, H4C8, SLC34A1, CPAP, MTMR2, BNIP3P17, PINLYP, GPS2P2, PLCG2, TCF7, TAF5,
DNAJB7, SMARCE1P1, RBM12B, INO80D, FBXO48, CAPN11, SCML2, FBXO43, CST2, PTPRZ1, EFCAB3, RIMBP3C, P2RY13, C9, DOCK8, ASB4, TRAF3IP3, PABPC1P7, DPY19L2P2, USP1, RNASE9, SLC6A15, PLA2G2D, ETS1, ZNF92,
NRSN1, CFTR, CABP4, RHNO1, RASA4CP, SEPTIN7P1, KRABD2, H3C12, SLC28A2, ZNF329, TRBV8-2, NAIP, ASS1P1, ZNF785, CYP4F29P, TLK1, ADGRB2, CXCR6, TSHZ2, BATF, KIAA0825, ABCC9, PTPN6, ALK, ARHGAP9,
P2RY8, AKR1C8, CDCA7, TIA1, GBP4, LNPK, TP53, CBX5P1, AIF1, RPL35AP23, APPL1, MTRNR2L2, ACTG1P17, ZNF782, ENPP7P11, CIR1P1, PABPC1L2A, CENATAC, CPA5, VN1R81P, RASGRP1, H2BC4, EYS, KIF2A, ITGB3BP,
EZH2, GOLGA6L2, CABP5, ZNF19, OR11N1P, PRR11, CCDC38, POLR1HASP, MTND5P16, ZNF773, LNP1, NAPSA, GRM7, IDE, NUDT11, HELZ, NLGN4X, OMA1, H4C2, IL22, OGT, CPLX4, PRDX2P1, SYT11, LIN54,
POU2AF1, CD300E, RAD50, PTCRA, BRCA2, GLT1D1, DDIAS, RPS15AP32, PTPRVP, NAPG, GTSE1, PPM1E, ZNF460, CCDC33, HNRNPA1P59, MYOM2, MYB, EPDR1, CD163, TADA2A, CMAHP, H3C1, C1orf146, TMEM89, RASA2,
ITPR2, KLHL23, XRCC2, IFI16, CASD1, SPDYE22P, SMIM17, MYH11, WDR7, C1QL3, ZNF573, C2CD4B, CACNG3, PSMB2, FERMT3, BNIP3P37, FANCM, ZNF557, SACK1A, TPRXL, IGHV3-53, CDR1, BNIP3P13, CALN1, OCIAD2,
RPS14P4, IGHV3-41, LAIR1, TRARG1, TTC3P1, DUX4L18, WFDC12, AMD1P3, FKBP1AP2, DNAJB14, ELAC1, TLR12P, ZNF852, ADGRF3, USP17L9P, PCSK2, TIGD1, HYDIN, AOC2, BTBD18, ARHGEF6, SLC22A13, PUS7L, H2AC19, ZFP14,
ASTE1, TLCD3B, SLC9A9, KCNRG, SLC34A2, MTMR10, MMS22L, SAMD11P1, PSD2, ZNF425, RPL5P4, TECRL, SLC6A18, ARPP19, MPP4, SLC24A5, CDY4P, ZNF181, KCNE1, DRC5, TMPOP2, MASTL, ZNF611, H2AC15, KRTAP9-6,
C2orf92, XKR4, ZNF682, THYN1, HSP90AB4P, H1-5, ALOX12P1, FAM27E2, BNIP3P24, DPRXP1, DCAF1, CACNB1, PAX1, ZNF891, RPL23AP94, DNAH9, ZMYM5, GALNT17, HNRNPA1P3, LY6G6E, ATP1A3, GUCY1B1, LNPEP, YWHAQP6, ZNF506,
TMSB10P2, CD52, H2BC20P, PLEKHD1, MYLK2, EI24P2, FRYL, ZNF471, CCNL2P1, ARHGEF7, TRIM36, ZNF559-ZNF177, CHRDL1, SHMT2, SIAE, LDHAL6A, SLC6A19, DNTT, BPIFA3, KCNJ5, SPZ1, PRR3, PRR29, TTC24, MTND4P11,
TMEM105, EBLN2, TMSB15B, LIMD2, LLPHP2, ADAMTS17, OR7E94P, CCR7, TNFRSF4, CD244, IGSF9B, TGM5, NXF1, CCDC39, SPSB4, GUCY1A2, ZNF8, RAB39B, LPAR5, CENPA, PHF21B, AKR1C7P, GPA33, IL36A, MTMR6,
KLHL3, CARMIL2, H2BC12, ANKRD20A5P, MCTS2, ZRSR2P1, GPR179, SH3GL3, DRAXIN, SH3GL1P1, RPP30, H2AC7, ATP6V0D2, ALOX12B, ATP10B, SCAND3P1, PDZD9, FANCI, KCNAB3, INTS6, CHRNB2, ZNF543, SLC22A8, SUGT1P2, FABP2,
ANKRD30BL, ZNF639, TMCO2, RPL7L1P10, HSF5, LGALS14, HMGB1P19, SKA1, CIAO2AP1, LECT2, CYP4F35P, PLA2G6, NSUN6, ALG9, USP17L11, NUP35, ATP6V1G1P7, HSD17B8, FLG, POPDC2, PDCD1, GALP, RNASEH2B, MITD1, KIF14,
BCHE, NME9, LSM8, SVOP, VASH2, CNOT6L, RPL39P6, GZMM, TAS2R63P, CYP2C9, TTI2, PRAM1, S100Z, GML, CCNB1IP1P1, COX6CP1, DENND6A, MYLK3, MIPOL1, GPRASP3P1
